# abnormal circulating interleukin-12b level

Organism: Mus musculus
Source: Mouse Genome Informatics, Mammalian Phenotype annotations of single-gene genotypes

anomaly in the amount in the blood of the p40 cytokine subunit that is a component of both interleukin-12 and interleukin-23

Genes whose perturbation gives this phenotype (1):
- Il10 (interleukin 10): Il10<tm1Cgn>/Il10<tm1Cgn> PMID:23241891

Further genes annotated to more specific terms (26):
Asah1, AW112010, Cybb, Ifit2, Igtp, Il22, Il27, Irf5, Myd88, Nfil3, Nlrp3, Peli1, Pip4k2c, Prdx5, Rubcn, Siglech, Slamf6, Smcr8, Smpdl3b, Stat1, Ticam1, Timd4, Tnfrsf10b, Trpm2, Unc93b1,
Wdr41

Identifier: MP:0008646
Synonyms: abnormal circulating IL-12b level; abnormal circulating IL-12p40 level; abnormal circulating IL-23b level; abnormal circulating IL-23p40 level; abnormal circulating interleukin-12 beta chain level; abnormal circulating interleukin-12p40 level
Parent terms: is a abnormal circulating interleukin-12 level
Child terms with annotated genes: increased circulating interleukin-12b level (16); decreased circulating interleukin-12b level (11)
